CHRM3
Homo sapiens, Enrichr library BioPlex 2017

Set type: proteins that physically interact with the named protein or belong to its complex
Resource: http://bioplex.hms.harvard.edu/

Genes (46):
- IPO7 (importin 7)
- TTI1 (TELO2 interacting protein 1)
- DNAJA3 (DnaJ heat shock protein family (Hsp40) member A3)
- SLC4A7 (solute carrier family 4 member 7)
- DCP2 (decapping mRNA 2)
- TUBA3C (tubulin alpha 3c)
- CAND2 (cullin associated and neddylation dissociated 2 (putative))
- PTRH2 (peptidyl-tRNA hydrolase 2)
- PIGX (phosphatidylinositol glycan anchor biosynthesis class X)
- PBXIP1 (PBX homeobox interacting protein 1)
- TUBB8 (tubulin beta 8 class VIII)
- TUBA4A (tubulin alpha 4a)
- GBF1 (golgi brefeldin A resistant guanine nucleotide exchange factor 1)
- STX18 (syntaxin 18)
- USP46 (ubiquitin specific peptidase 46)
- EXOC2 (exocyst complex component 2)
- IPO9 (importin 9)
- PLD2 (phospholipase D2)
- FTSJ1 (FtsJ RNA 2'-O-methyltransferase 1)
- FLT4 (fms related receptor tyrosine kinase 4)
- FIRRM (FIGNL1 interacting regulator of recombination and mitosis)
- PPP6R1 (protein phosphatase 6 regulatory subunit 1)
- NOCT (nocturnin)
- IPO13 (importin 13)
- HOOK2 (hook microtubule tethering protein 2)
- JPH1 (junctophilin 1)
- PI4KA (phosphatidylinositol 4-kinase alpha)
- LTN1 (listerin E3 ubiquitin protein ligase 1)
- ATL2 (atlastin GTPase 2)
- STARD3 (StAR related lipid transfer domain containing 3)
- GPN3 (GPN-loop GTPase 3)
- PIK3CB (phosphatidylinositol-4,5-bisphosphate 3-kinase catalytic subunit beta)
- GTPBP2 (GTP binding protein 2)
- DYM (dymeclin)
- FASTKD1 (FASTK mitochondrial RNA regulator 1)
- LRP10 (LDL receptor related protein 10)
- TELO2 (telomere maintenance 2)
- TUBB3 (tubulin beta 3 class III)
- YIPF4 (Yip1 domain family member 4)
- HEATR3 (HEAT repeat containing 3)
- FARP2 (FERM, ARH/RhoGEF and pleckstrin domain protein 2)
- FAM241B (family with sequence similarity 241 member B)
- ARL10 (ARF like GTPase 10)
- NARS2 (asparaginyl-tRNA synthetase 2, mitochondrial)
- CAV1 (caveolin 1)
- ATP1A4 (ATPase Na+/K+ transporting subunit alpha 4)
